Therapeutic Target Database, patented-recorded target

Drugs by highest clinical status
Patented: PMID26099857-Compound-WO2011037610Formula(I) (inhibitor)
Investigative: bromocresol green (inhibitor); bromsulphthalein (inhibitor)

Function: Transports PGD2, as well as PGE1, PGE2 and PGF2A. May mediate the release of newly synthesized prostaglandins from cells, the transepithelial transport of prostaglandins, and the clearance of prostaglandins from the circulation.
Class: Organo anion transporter
Synonyms: Solute carrier organic anion transporter family member 2A1; Solute carrier family 21 member 2; PGT; OATP2A1
Gene: SLCO2A1
Target: Prostaglandin transporter (SLC21A2)
